Organism: Homo sapiens
Source: Enrichr library BioPlex 2017
Set type: proteins that physically interact with the named protein or belong to its complex
Resource: http://bioplex.hms.harvard.edu/

Genes (23):
- ATP6V0D1 (ATPase H+ transporting V0 subunit d1)
- BSPRY (B-box and SPRY domain containing)
- C6orf141 (chromosome 6 open reading frame 141)
- CABP1 (calcium binding protein 1)
- CT55 (cancer/testis antigen 55)
- ELMO1 (engulfment and cell motility 1)
- ENSA (endosulfine alpha)
- EXOC1 (exocyst complex component 1)
- INSYN2A (inhibitory synaptic factor 2A)
- JUNB (JunB proto-oncogene, AP-1 transcription factor subunit)
- LGALS7 (galectin 7)
- MAP3K6 (mitogen-activated protein kinase kinase kinase 6)
- PSMC5 (proteasome 26S subunit, ATPase 5)
- RAB30 (RAB30, member RAS oncogene family)
- RIPPLY2 (ripply transcriptional repressor 2)
- RNF19B (ring finger protein 19B)
- SLX1A (structure-specific endonuclease subunit SLX1A)
- SRP9 (signal recognition particle 9)
- STN1 (STN1 subunit of CST complex)
- TCEAL1 (transcription elongation factor A like 1)
- TCP10L (t-complex 10 like)
- TENT5A (terminal nucleotidyltransferase 5A)
- TRMT1 (tRNA methyltransferase 1)

Gene list: USP4
